Organism: Homo sapiens
Source: CellMarker 2.0
Tissue: Peripheral blood
Condition: normal

Marker genes (5):
- CD82 (CD82 molecule): experiment (PMID 33335526)
- SELL (selectin L): reported as CD62L; experiment (PMID 33335526)
- CD55 (CD55 molecule (Cromer blood group)): experiment (PMID 33335526)
- TNFSF10 (TNF superfamily member 10): reported as CD253; experiment (PMID 33335526)
- KLRC1 (killer cell lectin like receptor C1): reported as NKG2A; experiment (PMID 33335526)

Cell type: CD56bright Natural killer cell, Peripheral blood
Papers: Distinct Signatures in the Receptor Repertoire Discriminate CD56bright and CD56dim Natural Killer Cells. Frontiers in immunology 2020 (PMID 33335526)
